Gene list: PMC3937232-pgen.1004148.s018.docx-0-Table S4 Candidate Regions Identified By CLR Analysis 5 DCLK3
Species: Homo sapiens
Database: Enrichr library Rummagene kinases
Study: PMC3937232
Set type: gene sets mined from supplementary tables of open-access papers
Resource: https://rummagene.com/

Genes (42):
TNFRSF9, ULBP3, SPTAN1, TFCP2L1, COBL, PEX7, MAFK, STK10, OLIG1, OR51A7, NR2F2, ADAMTS13, CACNA1C, TAOK1, ROBO1, ASTN2, XPO6, ADAM2, LAMC3, ATL1, KIT, NECTIN3, GRIK3, LIN28B, ERBB4,
TAS2R16, NPAS3, OR13C8, ULBP2, NDUFB1, PLAC8L1, ULBP1, MC1R, TMEM132D, SETMAR, SLC35D1, CDH1, PCDH18, ZNF521, SEMA6A, NRG4, MITF
